# ETS1 (ETS proto-oncogene 1, transcription factor) (part 4 of 11)

Organism: Homo sapiens
Source: GTRD 20.06
Method: at least one ChIP-seq meta-cluster of the factor in the promoter, -1000 to +100 bp from the transcription start site

Bound genes, continued:
ENSG00000224155, ENSG00000224157, ENSG00000224162, ENSG00000224167, ENSG00000224187, ENSG00000224207, ENSG00000224220, ENSG00000224231, ENSG00000224238, ENSG00000224260, ENSG00000224289, ENSG00000224307, ENSG00000224311, ENSG00000224312, ENSG00000224321, ENSG00000224334, ENSG00000224358, ENSG00000224361, ENSG00000224366, ENSG00000224367, ENSG00000224407, ENSG00000224411, ENSG00000224415, ENSG00000224418, ENSG00000224441,
ENSG00000224447, ENSG00000224458, ENSG00000224459, ENSG00000224463, ENSG00000224466, ENSG00000224467, ENSG00000224476, ENSG00000224505, ENSG00000224535, ENSG00000224540, ENSG00000224555, ENSG00000224565, ENSG00000224570, ENSG00000224579, ENSG00000224594, ENSG00000224611, ENSG00000224614, ENSG00000224616, ENSG00000224620, ENSG00000224629, ENSG00000224647, ENSG00000224666, ENSG00000224671, ENSG00000224680, ENSG00000224685,
ENSG00000224689, ENSG00000224713, ENSG00000224727, ENSG00000224758, ENSG00000224769, ENSG00000224786, ENSG00000224806, ENSG00000224807, ENSG00000224808, ENSG00000224834, ENSG00000224839, ENSG00000224856, ENSG00000224888, ENSG00000224897, ENSG00000224911, ENSG00000224916, ENSG00000224946, ENSG00000224963, ENSG00000224967, ENSG00000224988, ENSG00000225028, ENSG00000225039, ENSG00000225046, ENSG00000225076, ENSG00000225098,
ENSG00000225099, ENSG00000225118, ENSG00000225122, ENSG00000225138, ENSG00000225155, ENSG00000225156, ENSG00000225170, ENSG00000225173, ENSG00000225193, ENSG00000225194, ENSG00000225205, ENSG00000225216, ENSG00000225221, ENSG00000225234, ENSG00000225253, ENSG00000225259, ENSG00000225264, ENSG00000225282, ENSG00000225297, ENSG00000225302, ENSG00000225402, ENSG00000225407, ENSG00000225422, ENSG00000225442, ENSG00000225446,
ENSG00000225486, ENSG00000225496, ENSG00000225505, ENSG00000225506, ENSG00000225510, ENSG00000225511, ENSG00000225513, ENSG00000225521, ENSG00000225582, ENSG00000225585, ENSG00000225591, ENSG00000225632, ENSG00000225650, ENSG00000225673, ENSG00000225675, ENSG00000225720, ENSG00000225727, ENSG00000225730, ENSG00000225742, ENSG00000225746, ENSG00000225760, ENSG00000225762, ENSG00000225774, ENSG00000225795, ENSG00000225806,
ENSG00000225807, ENSG00000225808, ENSG00000225813, ENSG00000225850, ENSG00000225857, ENSG00000225864, ENSG00000225871, ENSG00000225880, ENSG00000225885, ENSG00000225900, ENSG00000225914, ENSG00000225938, ENSG00000225969, ENSG00000225975, ENSG00000225978, ENSG00000225979, ENSG00000225981, ENSG00000226007, ENSG00000226036, ENSG00000226054, ENSG00000226055, ENSG00000226072, ENSG00000226074, ENSG00000226098, ENSG00000226133,
ENSG00000226188, ENSG00000226193, ENSG00000226200, ENSG00000226205, ENSG00000226209, ENSG00000226212, ENSG00000226213, ENSG00000226233, ENSG00000226239, ENSG00000226243, ENSG00000226261, ENSG00000226263, ENSG00000226273, ENSG00000226284, ENSG00000226314, ENSG00000226330, ENSG00000226355, ENSG00000226356, ENSG00000226386, ENSG00000226389, ENSG00000226394, ENSG00000226396, ENSG00000226412, ENSG00000226419, ENSG00000226435,
ENSG00000226440, ENSG00000226445, ENSG00000226465, ENSG00000226468, ENSG00000226472, ENSG00000226499, ENSG00000226510, ENSG00000226515, ENSG00000226520, ENSG00000226521, ENSG00000226564, ENSG00000226577, ENSG00000226580, ENSG00000226604, ENSG00000226644, ENSG00000226652, ENSG00000226659, ENSG00000226664, ENSG00000226668, ENSG00000226695, ENSG00000226747, ENSG00000226756, ENSG00000226773, ENSG00000226779, ENSG00000226781,
ENSG00000226783, ENSG00000226803, ENSG00000226819, ENSG00000226820, ENSG00000226822, ENSG00000226840, ENSG00000226853, ENSG00000226856, ENSG00000226859, ENSG00000226864, ENSG00000226886, ENSG00000226905, ENSG00000226912, ENSG00000226942, ENSG00000226944, ENSG00000226945, ENSG00000226954, ENSG00000226968, ENSG00000226970, ENSG00000226989, ENSG00000227014, ENSG00000227028, ENSG00000227036, ENSG00000227054, ENSG00000227068,
ENSG00000227072, ENSG00000227078, ENSG00000227081, ENSG00000227110, ENSG00000227141, ENSG00000227154, ENSG00000227160, ENSG00000227163, ENSG00000227175, ENSG00000227176, ENSG00000227195, ENSG00000227201, ENSG00000227203, ENSG00000227236, ENSG00000227245, ENSG00000227254, ENSG00000227262, ENSG00000227295, ENSG00000227307, ENSG00000227358, ENSG00000227363, ENSG00000227376, ENSG00000227379, ENSG00000227398, ENSG00000227406,
ENSG00000227417, ENSG00000227432, ENSG00000227436, ENSG00000227438, ENSG00000227440, ENSG00000227468, ENSG00000227482, ENSG00000227486, ENSG00000227487, ENSG00000227492, ENSG00000227508, ENSG00000227509, ENSG00000227540, ENSG00000227543, ENSG00000227589, ENSG00000227590, ENSG00000227634, ENSG00000227671, ENSG00000227706, ENSG00000227710, ENSG00000227713, ENSG00000227722, ENSG00000227738, ENSG00000227742, ENSG00000227765,
ENSG00000227766, ENSG00000227775, ENSG00000227776, ENSG00000227790, ENSG00000227799, ENSG00000227803, ENSG00000227834, ENSG00000227838, ENSG00000227845, ENSG00000227854, ENSG00000227857, ENSG00000227910, ENSG00000227911, ENSG00000227919, ENSG00000227925, ENSG00000227934, ENSG00000227946, ENSG00000227953, ENSG00000227959, ENSG00000228007, ENSG00000228015, ENSG00000228019, ENSG00000228034, ENSG00000228043, ENSG00000228044,
ENSG00000228050, ENSG00000228054, ENSG00000228065, ENSG00000228067, ENSG00000228081, ENSG00000228095, ENSG00000228111, ENSG00000228141, ENSG00000228144, ENSG00000228154, ENSG00000228159, ENSG00000228173, ENSG00000228174, ENSG00000228175, ENSG00000228196, ENSG00000228201, ENSG00000228217, ENSG00000228225, ENSG00000228236, ENSG00000228238, ENSG00000228242, ENSG00000228252, ENSG00000228261, ENSG00000228265, ENSG00000228274,
ENSG00000228275, ENSG00000228288, ENSG00000228291, ENSG00000228293, ENSG00000228322, ENSG00000228323, ENSG00000228327, ENSG00000228335, ENSG00000228340, ENSG00000228347, ENSG00000228348, ENSG00000228350, ENSG00000228393, ENSG00000228404, ENSG00000228432, ENSG00000228459, ENSG00000228481, ENSG00000228482, ENSG00000228485, ENSG00000228499, ENSG00000228506, ENSG00000228512, ENSG00000228530, ENSG00000228548, ENSG00000228616,
ENSG00000228624, ENSG00000228626, ENSG00000228657, ENSG00000228663, ENSG00000228665, ENSG00000228667, ENSG00000228687, ENSG00000228700, ENSG00000228703, ENSG00000228704, ENSG00000228709, ENSG00000228737, ENSG00000228750, ENSG00000228770, ENSG00000228782, ENSG00000228791, ENSG00000228799, ENSG00000228801, ENSG00000228816, ENSG00000228839, ENSG00000228847, ENSG00000228848, ENSG00000228903, ENSG00000228917, ENSG00000228933,
ENSG00000228943, ENSG00000228956, ENSG00000228958, ENSG00000228974, ENSG00000228976, ENSG00000228979, ENSG00000228998, ENSG00000229015, ENSG00000229023, ENSG00000229036, ENSG00000229048, ENSG00000229052, ENSG00000229068, ENSG00000229083, ENSG00000229097, ENSG00000229107, ENSG00000229112, ENSG00000229115, ENSG00000229140, ENSG00000229143, ENSG00000229162, ENSG00000229167, ENSG00000229228, ENSG00000229237, ENSG00000229259,
ENSG00000229281, ENSG00000229288, ENSG00000229291, ENSG00000229299, ENSG00000229325, ENSG00000229331, ENSG00000229334, ENSG00000229338, ENSG00000229358, ENSG00000229386, ENSG00000229388, ENSG00000229389, ENSG00000229390, ENSG00000229401, ENSG00000229407, ENSG00000229421, ENSG00000229431, ENSG00000229473, ENSG00000229485, ENSG00000229498, ENSG00000229511, ENSG00000229519, ENSG00000229530, ENSG00000229534, ENSG00000229539,
ENSG00000229559, ENSG00000229567, ENSG00000229582, ENSG00000229616, ENSG00000229647, ENSG00000229666, ENSG00000229668, ENSG00000229672, ENSG00000229694, ENSG00000229704, ENSG00000229715, ENSG00000229716, ENSG00000229723, ENSG00000229738, ENSG00000229751, ENSG00000229766, ENSG00000229782, ENSG00000229792, ENSG00000229862, ENSG00000229875, ENSG00000229900, ENSG00000229922, ENSG00000229931, ENSG00000229947, ENSG00000229948,
ENSG00000229970, ENSG00000229989, ENSG00000229992, ENSG00000230005, ENSG00000230021, ENSG00000230022, ENSG00000230024, ENSG00000230026, ENSG00000230053, ENSG00000230061, ENSG00000230067, ENSG00000230068, ENSG00000230084, ENSG00000230091, ENSG00000230098, ENSG00000230104, ENSG00000230105, ENSG00000230124, ENSG00000230137, ENSG00000230138, ENSG00000230140, ENSG00000230154, ENSG00000230155, ENSG00000230156, ENSG00000230157,
ENSG00000230165, ENSG00000230183, ENSG00000230185, ENSG00000230201, ENSG00000230202, ENSG00000230216, ENSG00000230273, ENSG00000230290, ENSG00000230299, ENSG00000230300, ENSG00000230310, ENSG00000230313, ENSG00000230337, ENSG00000230372, ENSG00000230385, ENSG00000230400, ENSG00000230415, ENSG00000230428, ENSG00000230438, ENSG00000230457, ENSG00000230477, ENSG00000230482, ENSG00000230492, ENSG00000230500, ENSG00000230501,
ENSG00000230515, ENSG00000230521, ENSG00000230526, ENSG00000230530, ENSG00000230551, ENSG00000230555, ENSG00000230570, ENSG00000230585, ENSG00000230603, ENSG00000230611, ENSG00000230612, ENSG00000230621, ENSG00000230630, ENSG00000230641, ENSG00000230647, ENSG00000230658, ENSG00000230661, ENSG00000230690, ENSG00000230695, ENSG00000230718, ENSG00000230731, ENSG00000230750, ENSG00000230833, ENSG00000230834, ENSG00000230852,
ENSG00000230866, ENSG00000230882, ENSG00000230910, ENSG00000230913, ENSG00000230918, ENSG00000230932, ENSG00000230946, ENSG00000230952, ENSG00000230955, ENSG00000230964, ENSG00000230992, ENSG00000230993, ENSG00000231027, ENSG00000231072, ENSG00000231079, ENSG00000231102, ENSG00000231113, ENSG00000231120, ENSG00000231147, ENSG00000231154, ENSG00000231160, ENSG00000231169, ENSG00000231170, ENSG00000231188, ENSG00000231207,
ENSG00000231210, ENSG00000231231, ENSG00000231236, ENSG00000231251, ENSG00000231294, ENSG00000231304, ENSG00000231346, ENSG00000231353, ENSG00000231378, ENSG00000231398, ENSG00000231417, ENSG00000231424, ENSG00000231441, ENSG00000231466, ENSG00000231467, ENSG00000231468, ENSG00000231471, ENSG00000231480, ENSG00000231512, ENSG00000231513, ENSG00000231525, ENSG00000231529, ENSG00000231533, ENSG00000231534, ENSG00000231544,
ENSG00000231546, ENSG00000231547, ENSG00000231549, ENSG00000231550, ENSG00000231561, ENSG00000231566, ENSG00000231584, ENSG00000231585, ENSG00000231588, ENSG00000231648, ENSG00000231650, ENSG00000231654, ENSG00000231655, ENSG00000231707, ENSG00000231711, ENSG00000231715, ENSG00000231726, ENSG00000231728, ENSG00000231747, ENSG00000231762, ENSG00000231770, ENSG00000231793, ENSG00000231799, ENSG00000231802, ENSG00000231808,
ENSG00000231840, ENSG00000231856, ENSG00000231881, ENSG00000231888, ENSG00000231905, ENSG00000231909, ENSG00000231916, ENSG00000231920, ENSG00000231933, ENSG00000231991, ENSG00000232022, ENSG00000232024, ENSG00000232044, ENSG00000232057, ENSG00000232065, ENSG00000232098, ENSG00000232104, ENSG00000232117, ENSG00000232118, ENSG00000232142, ENSG00000232167, ENSG00000232174, ENSG00000232185, ENSG00000232200, ENSG00000232202,
ENSG00000232208, ENSG00000232218, ENSG00000232220, ENSG00000232241, ENSG00000232242, ENSG00000232259, ENSG00000232265, ENSG00000232281, ENSG00000232298, ENSG00000232334, ENSG00000232342, ENSG00000232352, ENSG00000232354, ENSG00000232412, ENSG00000232445, ENSG00000232480, ENSG00000232482, ENSG00000232486, ENSG00000232504, ENSG00000232508, ENSG00000232515, ENSG00000232528, ENSG00000232532, ENSG00000232542, ENSG00000232546,
ENSG00000232554, ENSG00000232599, ENSG00000232600, ENSG00000232624, ENSG00000232627, ENSG00000232646, ENSG00000232663, ENSG00000232668, ENSG00000232698, ENSG00000232713, ENSG00000232725, ENSG00000232734, ENSG00000232739, ENSG00000232783, ENSG00000232807, ENSG00000232823, ENSG00000232824, ENSG00000232830, ENSG00000232857, ENSG00000232874, ENSG00000232875, ENSG00000232879, ENSG00000232882, ENSG00000232894, ENSG00000232896,
ENSG00000232903, ENSG00000232909, ENSG00000232912, ENSG00000232916, ENSG00000232917, ENSG00000232920, ENSG00000232931, ENSG00000232947, ENSG00000232963, ENSG00000232970, ENSG00000232979, ENSG00000232994, ENSG00000233008, ENSG00000233013, ENSG00000233040, ENSG00000233047, ENSG00000233058, ENSG00000233073, ENSG00000233081, ENSG00000233108, ENSG00000233111, ENSG00000233117, ENSG00000233118, ENSG00000233124, ENSG00000233197,
ENSG00000233203, ENSG00000233225, ENSG00000233236, ENSG00000233246, ENSG00000233255, ENSG00000233270, ENSG00000233275, ENSG00000233352, ENSG00000233359, ENSG00000233396, ENSG00000233410, ENSG00000233456, ENSG00000233483, ENSG00000233487, ENSG00000233491, ENSG00000233509, ENSG00000233511, ENSG00000233529, ENSG00000233542, ENSG00000233547, ENSG00000233565, ENSG00000233576, ENSG00000233581, ENSG00000233613, ENSG00000233639,
ENSG00000233656, ENSG00000233672, ENSG00000233677, ENSG00000233684, ENSG00000233691, ENSG00000233695, ENSG00000233699, ENSG00000233703, ENSG00000233708, ENSG00000233720, ENSG00000233723, ENSG00000233730, ENSG00000233766, ENSG00000233778, ENSG00000233792, ENSG00000233797, ENSG00000233806, ENSG00000233825, ENSG00000233829, ENSG00000233836, ENSG00000233848, ENSG00000233851, ENSG00000233858, ENSG00000233868, ENSG00000233871,
ENSG00000233872, ENSG00000233876, ENSG00000233885, ENSG00000233891, ENSG00000233902, ENSG00000233933, ENSG00000233937, ENSG00000233971, ENSG00000233974, ENSG00000233975, ENSG00000234008, ENSG00000234016, ENSG00000234026, ENSG00000234043, ENSG00000234060, ENSG00000234062, ENSG00000234076, ENSG00000234159, ENSG00000234174, ENSG00000234192, ENSG00000234193, ENSG00000234206, ENSG00000234219, ENSG00000234233, ENSG00000234261,
ENSG00000234262, ENSG00000234272, ENSG00000234274, ENSG00000234279, ENSG00000234304, ENSG00000234315, ENSG00000234323, ENSG00000234332, ENSG00000234336, ENSG00000234350, ENSG00000234352, ENSG00000234466, ENSG00000234476, ENSG00000234477, ENSG00000234478, ENSG00000234494, ENSG00000234509, ENSG00000234518, ENSG00000234521, ENSG00000234534, ENSG00000234535, ENSG00000234569, ENSG00000234595, ENSG00000234636, ENSG00000234644,
ENSG00000234645, ENSG00000234648, ENSG00000234663, ENSG00000234678, ENSG00000234680, ENSG00000234688, ENSG00000234689, ENSG00000234690, ENSG00000234695, ENSG00000234699, ENSG00000234713, ENSG00000234717, ENSG00000234721, ENSG00000234773, ENSG00000234775, ENSG00000234784, ENSG00000234789, ENSG00000234800, ENSG00000234816, ENSG00000234819, ENSG00000234821, ENSG00000234832, ENSG00000234863, ENSG00000234911, ENSG00000234928,
ENSG00000234937, ENSG00000234961, ENSG00000234967, ENSG00000234983, ENSG00000235010, ENSG00000235013, ENSG00000235015, ENSG00000235021, ENSG00000235035, ENSG00000235042, ENSG00000235045, ENSG00000235051, ENSG00000235058, ENSG00000235079, ENSG00000235082, ENSG00000235084, ENSG00000235090, ENSG00000235101, ENSG00000235102, ENSG00000235105, ENSG00000235113, ENSG00000235129, ENSG00000235151, ENSG00000235159, ENSG00000235174,
ENSG00000235181, ENSG00000235189, ENSG00000235214, ENSG00000235237, ENSG00000235253, ENSG00000235267, ENSG00000235280, ENSG00000235285, ENSG00000235289, ENSG00000235297, ENSG00000235298, ENSG00000235308, ENSG00000235319, ENSG00000235333, ENSG00000235354, ENSG00000235361, ENSG00000235371, ENSG00000235410, ENSG00000235411, ENSG00000235420, ENSG00000235497, ENSG00000235501, ENSG00000235513, ENSG00000235522, ENSG00000235532,
ENSG00000235549, ENSG00000235554, ENSG00000235555, ENSG00000235559, ENSG00000235579, ENSG00000235586, ENSG00000235606, ENSG00000235629, ENSG00000235645, ENSG00000235672, ENSG00000235674, ENSG00000235681, ENSG00000235698, ENSG00000235734, ENSG00000235743, ENSG00000235748, ENSG00000235763, ENSG00000235782, ENSG00000235785, ENSG00000235790, ENSG00000235819, ENSG00000235847, ENSG00000235848, ENSG00000235857, ENSG00000235859,
ENSG00000235871, ENSG00000235888, ENSG00000235908, ENSG00000235910, ENSG00000235911, ENSG00000235912, ENSG00000235924, ENSG00000235944, ENSG00000235945, ENSG00000235957, ENSG00000235988, ENSG00000236008, ENSG00000236021, ENSG00000236030, ENSG00000236035, ENSG00000236054, ENSG00000236121, ENSG00000236146, ENSG00000236153, ENSG00000236172, ENSG00000236200, ENSG00000236208, ENSG00000236255, ENSG00000236269, ENSG00000236278,
ENSG00000236307, ENSG00000236318, ENSG00000236333, ENSG00000236347, ENSG00000236349, ENSG00000236352, ENSG00000236354, ENSG00000236355, ENSG00000236388, ENSG00000236420, ENSG00000236442, ENSG00000236456, ENSG00000236473, ENSG00000236514, ENSG00000236519, ENSG00000236527, ENSG00000236533, ENSG00000236538, ENSG00000236540, ENSG00000236542, ENSG00000236550, ENSG00000236580, ENSG00000236583, ENSG00000236591, ENSG00000236603,
ENSG00000236617, ENSG00000236643, ENSG00000236658, ENSG00000236677, ENSG00000236710, ENSG00000236711, ENSG00000236717, ENSG00000236751, ENSG00000236773, ENSG00000236779, ENSG00000236790, ENSG00000236807, ENSG00000236813, ENSG00000236816, ENSG00000236862, ENSG00000236869, ENSG00000236894, ENSG00000236908, ENSG00000236939, ENSG00000236940, ENSG00000236953, ENSG00000236963, ENSG00000237000, ENSG00000237004, ENSG00000237017,
ENSG00000237021, ENSG00000237042, ENSG00000237054, ENSG00000237073, ENSG00000237082, ENSG00000237107, ENSG00000237126, ENSG00000237138, ENSG00000237139, ENSG00000237141, ENSG00000237154, ENSG00000237166, ENSG00000237169, ENSG00000237212, ENSG00000237217, ENSG00000237236, ENSG00000237249, ENSG00000237251, ENSG00000237259, ENSG00000237263, ENSG00000237276, ENSG00000237298, ENSG00000237301, ENSG00000237317, ENSG00000237349,
ENSG00000237352, ENSG00000237361, ENSG00000237380, ENSG00000237382, ENSG00000237398, ENSG00000237418, ENSG00000237436, ENSG00000237438, ENSG00000237494, ENSG00000237499, ENSG00000237514, ENSG00000237517, ENSG00000237522, ENSG00000237530, ENSG00000237555, ENSG00000237557, ENSG00000237590, ENSG00000237601, ENSG00000237620, ENSG00000237632, ENSG00000237637, ENSG00000237643, ENSG00000237653, ENSG00000237655, ENSG00000237662,
ENSG00000237669, ENSG00000237728, ENSG00000237753, ENSG00000237775, ENSG00000237784, ENSG00000237786, ENSG00000237797, ENSG00000237836, ENSG00000237844, ENSG00000237854, ENSG00000237863, ENSG00000237864, ENSG00000237874, ENSG00000237879, ENSG00000237892, ENSG00000237934, ENSG00000237938, ENSG00000237940, ENSG00000237945, ENSG00000237978, ENSG00000237979, ENSG00000237980, ENSG00000237987, ENSG00000238018, ENSG00000238021,
ENSG00000238045, ENSG00000238048, ENSG00000238049, ENSG00000238058, ENSG00000238061, ENSG00000238094, ENSG00000238123, ENSG00000238141, ENSG00000238150, ENSG00000238164, ENSG00000238166, ENSG00000238189, ENSG00000238199, ENSG00000238220, ENSG00000238221, ENSG00000238231, ENSG00000238254, ENSG00000238257, ENSG00000238262, ENSG00000238266, ENSG00000238268, ENSG00000238279, ENSG00000238287, ENSG00000238290, ENSG00000238344,
ENSG00000238755, ENSG00000239265, ENSG00000239280, ENSG00000239293, ENSG00000239332, ENSG00000239405, ENSG00000239445, ENSG00000239453, ENSG00000239455, ENSG00000239500, ENSG00000239510, ENSG00000239517, ENSG00000239523, ENSG00000239539, ENSG00000239552, ENSG00000239556, ENSG00000239559, ENSG00000239569, ENSG00000239602, ENSG00000239607, ENSG00000239622, ENSG00000239641, ENSG00000239736, ENSG00000239828, ENSG00000239872,
ENSG00000239899, ENSG00000239911, ENSG00000239941, ENSG00000239944, ENSG00000239969, ENSG00000239985, ENSG00000240006, ENSG00000240050, ENSG00000240063, ENSG00000240132, ENSG00000240163, ENSG00000240216, ENSG00000240246, ENSG00000240281, ENSG00000240338, ENSG00000240429, ENSG00000240435, ENSG00000240454, ENSG00000240490, ENSG00000240524, ENSG00000240535, ENSG00000240634, ENSG00000240652, ENSG00000240666, ENSG00000240759,
ENSG00000240766, ENSG00000240790, ENSG00000240793, ENSG00000240875, ENSG00000240914, ENSG00000241035, ENSG00000241146, ENSG00000241162, ENSG00000241211, ENSG00000241286, ENSG00000241353, ENSG00000241439, ENSG00000241456, ENSG00000241464, ENSG00000241572, ENSG00000241607, ENSG00000241627, ENSG00000241641, ENSG00000241673, ENSG00000241690, ENSG00000241723, ENSG00000241754, ENSG00000241788, ENSG00000241825, ENSG00000241879,
ENSG00000241907, ENSG00000241946, ENSG00000241985, ENSG00000241990, ENSG00000242073, ENSG00000242088, ENSG00000242136, ENSG00000242147, ENSG00000242162, ENSG00000242176, ENSG00000242198, ENSG00000242242, ENSG00000242244, ENSG00000242267, ENSG00000242326, ENSG00000242337, ENSG00000242358, ENSG00000242390, ENSG00000242411, ENSG00000242444, ENSG00000242507, ENSG00000242527, ENSG00000242531, ENSG00000242537, ENSG00000242602,
ENSG00000242613, ENSG00000242634, ENSG00000242660, ENSG00000242687, ENSG00000242703, ENSG00000242735, ENSG00000242759, ENSG00000242770, ENSG00000242791, ENSG00000242797, ENSG00000242911, ENSG00000242915, ENSG00000242925, ENSG00000242992, ENSG00000243007, ENSG00000243024, ENSG00000243193, ENSG00000243243, ENSG00000243276, ENSG00000243280, ENSG00000243287, ENSG00000243300, ENSG00000243349, ENSG00000243368, ENSG00000243402,
ENSG00000243479, ENSG00000243494, ENSG00000243495, ENSG00000243501, ENSG00000243518, ENSG00000243531, ENSG00000243609, ENSG00000243620, ENSG00000243675, ENSG00000243680, ENSG00000243766, ENSG00000243802, ENSG00000243810, ENSG00000243822, ENSG00000243832, ENSG00000243864, ENSG00000243993, ENSG00000243995, ENSG00000244036, ENSG00000244061, ENSG00000244086, ENSG00000244124, ENSG00000244142, ENSG00000244153, ENSG00000244167,
ENSG00000244193, ENSG00000244213, ENSG00000244239, ENSG00000244255, ENSG00000244265, ENSG00000244273, ENSG00000244286, ENSG00000244295, ENSG00000244300, ENSG00000244358, ENSG00000244361, ENSG00000244422, ENSG00000244479, ENSG00000244490, ENSG00000244510, ENSG00000244513, ENSG00000244541, ENSG00000244560, ENSG00000244573, ENSG00000244619, ENSG00000244627, ENSG00000244649, ENSG00000244653, ENSG00000244668, ENSG00000244676,
ENSG00000244743, ENSG00000244879, ENSG00000244932, ENSG00000245059, ENSG00000245112, ENSG00000245156, ENSG00000245261, ENSG00000245281, ENSG00000245322, ENSG00000245330, ENSG00000245385, ENSG00000245468, ENSG00000245526, ENSG00000245552, ENSG00000245694, ENSG00000245750, ENSG00000245768, ENSG00000245904, ENSG00000245910, ENSG00000245958, ENSG00000245970, ENSG00000246095, ENSG00000246100, ENSG00000246250, ENSG00000246263,
ENSG00000246323, ENSG00000246334, ENSG00000246451, ENSG00000246560, ENSG00000246627, ENSG00000246877, ENSG00000246889, ENSG00000246898, ENSG00000246982, ENSG00000247049, ENSG00000247199, ENSG00000247311, ENSG00000247317, ENSG00000247324, ENSG00000247373, ENSG00000247381, ENSG00000247570, ENSG00000247699, ENSG00000247735, ENSG00000247844, ENSG00000247853, ENSG00000247993, ENSG00000248015, ENSG00000248050, ENSG00000248092,
ENSG00000248101, ENSG00000248121, ENSG00000248161, ENSG00000248162, ENSG00000248209, ENSG00000248235, ENSG00000248275, ENSG00000248278, ENSG00000248281, ENSG00000248286, ENSG00000248288, ENSG00000248334, ENSG00000248340, ENSG00000248347, ENSG00000248375, ENSG00000248397, ENSG00000248415, ENSG00000248461, ENSG00000248471, ENSG00000248503, ENSG00000248510, ENSG00000248517, ENSG00000248528, ENSG00000248538, ENSG00000248578,
ENSG00000248585, ENSG00000248587, ENSG00000248621, ENSG00000248641, ENSG00000248645, ENSG00000248668, ENSG00000248682, ENSG00000248693, ENSG00000248696, ENSG00000248727, ENSG00000248740, ENSG00000248761, ENSG00000248772, ENSG00000248803, ENSG00000248821, ENSG00000248840, ENSG00000248846, ENSG00000248861, ENSG00000248867, ENSG00000248878, ENSG00000248884, ENSG00000248903, ENSG00000248909, ENSG00000248925, ENSG00000248926,
ENSG00000248966, ENSG00000248986, ENSG00000248993, ENSG00000248996, ENSG00000248999, ENSG00000249012, ENSG00000249055, ENSG00000249056, ENSG00000249069, ENSG00000249085, ENSG00000249092, ENSG00000249096, ENSG00000249112, ENSG00000249116, ENSG00000249129, ENSG00000249141, ENSG00000249149, ENSG00000249152, ENSG00000249183, ENSG00000249189, ENSG00000249209, ENSG00000249216, ENSG00000249219, ENSG00000249240, ENSG00000249249,
ENSG00000249253, ENSG00000249255, ENSG00000249286, ENSG00000249293, ENSG00000249330, ENSG00000249357, ENSG00000249359, ENSG00000249365, ENSG00000249367, ENSG00000249372, ENSG00000249378, ENSG00000249421, ENSG00000249485, ENSG00000249489, ENSG00000249494, ENSG00000249514, ENSG00000249516, ENSG00000249539, ENSG00000249540, ENSG00000249572, ENSG00000249590, ENSG00000249599, ENSG00000249650, ENSG00000249673, ENSG00000249679,
ENSG00000249727, ENSG00000249738, ENSG00000249740, ENSG00000249741, ENSG00000249743, ENSG00000249764, ENSG00000249773, ENSG00000249774, ENSG00000249786, ENSG00000249808, ENSG00000249830, ENSG00000249838, ENSG00000249840, ENSG00000249846, ENSG00000249881, ENSG00000249888, ENSG00000249898, ENSG00000249947, ENSG00000249967, ENSG00000249986, ENSG00000249996, ENSG00000250031, ENSG00000250039, ENSG00000250045, ENSG00000250061,
ENSG00000250105, ENSG00000250115, ENSG00000250129, ENSG00000250140, ENSG00000250145, ENSG00000250156, ENSG00000250159, ENSG00000250174, ENSG00000250222, ENSG00000250247, ENSG00000250250, ENSG00000250264, ENSG00000250292, ENSG00000250299, ENSG00000250309, ENSG00000250325, ENSG00000250329, ENSG00000250330, ENSG00000250339, ENSG00000250343, ENSG00000250344, ENSG00000250346, ENSG00000250349, ENSG00000250354, ENSG00000250362,
ENSG00000250377, ENSG00000250385, ENSG00000250387, ENSG00000250400, ENSG00000250417, ENSG00000250432, ENSG00000250455, ENSG00000250458, ENSG00000250485, ENSG00000250496, ENSG00000250508, ENSG00000250519, ENSG00000250529, ENSG00000250536, ENSG00000250562, ENSG00000250568, ENSG00000250576, ENSG00000250600, ENSG00000250618, ENSG00000250622, ENSG00000250629, ENSG00000250634, ENSG00000250644, ENSG00000250646, ENSG00000250654,
ENSG00000250666, ENSG00000250711, ENSG00000250731, ENSG00000250760, ENSG00000250762, ENSG00000250770, ENSG00000250816, ENSG00000250860, ENSG00000250890, ENSG00000250900, ENSG00000250913, ENSG00000250914, ENSG00000250921, ENSG00000250923, ENSG00000250929, ENSG00000250938, ENSG00000250968, ENSG00000250979, ENSG00000250995, ENSG00000251003, ENSG00000251015, ENSG00000251032, ENSG00000251050, ENSG00000251079, ENSG00000251131
